GO term: endothelium development
Species: Canis lupus familiaris
Database: Gene Ontology annotations
Description: The process whose specific outcome is the progression of an endothelium over time, from its formation to the mature structure. Endothelium refers to the layer of cells lining blood vessels, lymphatics, the heart, and serous cavities, and is derived from bone marrow or mesoderm. Corneal endothelium is a special case, derived from neural crest cells.
Identifier: GO:0003158
Parent terms: is a epithelium development
Child terms with annotated genes: morphogenesis of an endothelium (3); endothelial cell differentiation (36); glomerular endothelium development (4)
Aspect: biological process
Evidence codes: IEA electronic annotation

Genes annotated directly (3):
- CCM2L (CCM2 like scaffold protein): involved in, IEA
- CCM2 (CCM2 scaffold protein): involved in, IEA
- CD34 (CD34 molecule): involved in, IEA

Further genes annotated to more specific terms (41):
ROBO4, HEY2, MET, MYADM, BMPR2, FBN1, HPSE, RAP1A, TJP3, RAPGEF3, PPP1R16B, RAP2C, EDN1, SMAD4, COL18A1, KDR, MESP1, DLL4, KDM6B, DSP, PDPN, CTNNB1, PECAM1, F11R, KCTD10,
NOTCH1, PROX1, SOX18, EZR, CLDN3, F2RL1, AMOTL2, ACVR1, RAPGEF2, STC1, RHOB, TJP1, EDNRA, RDX, TJP2, CDH5
